Organism: Mus musculus
Source: Enrichr library Allen Brain Atlas
Set type: genes expressed above or below the brain average in a brain structure
Resource: http://www.brain-map.org/

Up-regulated or higher (301):
Rpl11 Il18r1 Rasl10a Gabra4 Septin10 Gbp6 Adarb1 Sla2 Sfmbt2 Slc23a2 Fermt1 Casz1 Rgs8 Sipa1l3 Slc22a13 Syt9 Crispld1 Tanc1 CCDC169-SOHLH2 Grm1 Pkdrej Krt8 Lef1 Shisa9 Slc29a4
Col1a1 Usp36 Ptpn3 Tbck LHFP Wfdc8 Fcer1a Mrps11 Nr3c2 Fyco1 Dusp18 Irf6 Acot1 Egr4 OR2T8 Tprg1 Xylt2 Rrad Rpl18a Ppard Siral2 Grid2ip Inpp4b Ghdc Ntng1
Slc13a3 Ggps1 Prdm5 Reep2 Pakap Mrps28 Chdh Slamf6 Ctsf Pgm5 Agfg1 Eml3 Zmat4 Hephl1 Tnnt1 Sh3d19 Il20rb Ugt1a1 Mustn1 Slc35e4 Il5 Ccdc136 Slc44a5 Etv2 Adgrf5
Clec10a Zfp804a Ppp1r27 Unc13c Tspo2 Plekhg1 Dio2 Phex Col1a2 KIAA1804 Palld Ugt2a1 Surf6 Vps18 Tle1 Adamts19 Ptger3 Knl1 Slitrk6 Pcdha2 Spats1 Eif5a Stag3 Gabra5 Rhbg
Fam20c Abhd12b Serpinb2 Prdm6 Edaradd Amn Mad2l1 Hdac10 Ckap4 Slc29a1 Zfp750 Ero1b Samd5 Lrtm2 Socs6 Gpc4 Irag1 Glis3 Nans Clvs2 Shisa6 Zp3 Slc39a6 Pabpc5 Tie1
Tnfrsf25 Sema6a Sema5a Pnpla1 Or4q3 Ccdc85a Ift57 Sh3bp5 Carmil1 C21ORF91 Gpha2 Klhl25 Tomm6 Cyp7b1 Otop3 Nck1 Clmn Gjb3 Btbd9 Fbxl21 Tafa4 Gpr3 Cacna1g Osbpl5 Igf2
Tspan14 Sec24d Krt27 Prkcd Slc25a41 Tcf7l2 Haus6 Amotl1 Rev1 Prss58 Gabrd Fgfbp3 Dsp Bnipl Ctnnd1 Mef2a Vsig8 Zdhhc12 Spata4 Vwa3b Syce2 Uhrf2 Gip Cit Cd93
Irf2 Bok Mri1 Adamts14 Tbc1d22a Zbtb6 Opn3 SLCO1B3 Srgap1 Actl9 Med12 Prkd2 Adamts3 Npas4 Telo2 Pkia Dcakd Mical2 Ctrc SAA2-SAA4 Cnksr3 Fem1c Gpr12 Dpy19l2 Plcb4
Opn1sw Rras2 Klrb1 CYP2C9 Or4k2 Btc Gnrh1 Or6s1 Bcl7c Sult1b1 Rora Galnt17 Ybey Lyst Ifit2 Cysltr2 Barx1 Zbtb20 Kcnc2 Ly6g5b Pdcd1lg2 Ccno Shc1 Mmgt1 Ramp3
Nup37 Usp26 Acot4 Ak4 Mindy3 Cacna1c Nme4 Bpifb3 Il9r Cops7b Acsm5 Ppm1m Ankrd34c St14 Cel Lrrtm1 Pkp2 Rasgrp4 Gjd4 Adarb2 Rab37 Shisal1 Tdo2 Osmr Usp51
Teddm1a Pou4f3 Gjc1 Tpd52l1 ZNF35 Sptlc2 Wfdc1 Myom1 Eef1akmt2 Slc12a8 ZNF384 Vangl1 Tiam1 Txk Avpi1 Pdp1 Ggt7 Ptpn4 Wnt3a Thoc1 Adamts15 Cxcl5 Nlrp4e Il10 Adgra1
Il1r1 Far2 Arl1 Pex26 Lat Atm Grxcr1 Slc15a1 Rgs16 Nfkbil1 Wdr38 Sra1 Thbs3 Rsrc1 Rnase12 Gata3 Ctla4 Prox1 Stxbp6 Cdh9 Gng5 Crlf1 Ppp2r5d Hs2st1 Tdrd5
Bhlha9

Down-regulated or lower (300):
Slc33a1, Rtl5, Eef1e1, Tcp11l1, Cdc50b, Ift27, Lmna, Dand5, Flrt1, Depdc7, Phlpp2, Brca2, Zmpste24, Slc61a1, Sgsm3, Dpysl2, Mesd, Slc5a1, Ube2n, Spcs2, Tigd3, Cetn3, Gkap1, Cimap1c, Mia2,
Pigf, Ftmt, Mcm3ap, Tmem231, Rpp21, Srbd1, Plekha3, Stambpl1, Trpm5, Drc3, Etfdh, Galnt1, Top2b, Wdtc1, Hpcal1, Abhd8, Smpdl3a, Vdr, Gpr75, Bean1, Phox2a, Alkbh3, Rubcnl, Isg15, Lsm10,
Fcf1, Snrpd3, Tbx3, Myo10, Slc1a4, Anks3, Vegfb, Wdpcp, Cd180, Plg, Kcnip1, Ntaq1, Hoxb6, Bsdc1, Crybg2, Bex3, Ccdc86, Itga2b, Bbs5, Gpr62, Dnmt3a, Rps6ka6, Lrrc27, Ccnh, Snx13,
Mmp7, Tfap2d, Specc1l, Veph1, Tnpo1, St6galnac4, C11ORF73, Or1d2, Tspan15, C16ORF54, Psmd8, LOC101929469, Drc10, Dio1, Selp, Rragc, Npr3, Arnt2, Itfg2, Cd3g, Fut4, Ankfn1, Exosc4, Fkbp3, Lars2,
Nagk, Cln6, Kctd8, Vat1l, Cpne1, Hoxb1, Zfp628, Stk40, Mlana, Nmb, Grem1, Rhbdl3, Elmod2, Tmed3, Aarsd1, Uso1, Fads3, Med18, Mab21l1, Xirp2, Ghrh, Arl6, Fig4, Tyw3, Sync,
Upb1, P2ry14, Zfp879, Avpr1a, Emilin3, Capza3, Mindy1, Or4n5, Phb1, Snrnp35, Npb, Panx1, Plk3, Mier2, Tsc22d1, Deptor, Fmnl3, Tbc1d23, Ttl, Ppp1r3f, Gpr6, Kcnt1, Nodal, Dydc2, Thumpd2,
Mrps2, Nme5, Srd5a3, Nt5dc1, Rassf2, Hck, TNFRSF10A, Irgc, Drc2, Klhl14, Tmed4, Slc20a1, Vars1, Gtse1, Riox2, Casc3, Il20, Xkr6, Miga1, Whrn, Fosl1, Minar1, Pilrb1, Ralb, Htatip2,
Sh3pxd2a, Apc2, Pla2g6, Rax, Cpxm1, Omg, Scnn1g, Akr1d1, Ubqln2, Scamp3, Liph, Fcna, Trim39, Pmepa1, Stk11ip, Mrps23, Golga5, Cpne3, Csnk1g2, CXORF23, Chaf1b, Fastkd2, Tmem132d, Dgcr2, Elp3,
Nsun6, Dennd2c, Bmp10, Adhfe1, Sox5, Chrna2, Gspt2, Nme2, Itga10, Vapa, Slc49a4, ZNF799, E2f3, Ebna1bp2, C4ORF46, Nrg4, Pdcd6, Cdk2ap1, Abhd11, Adamtsl2, Fhad1, Rnaseh1, Hdac3, Dnaaf5, Ebi3,
Tlx2, Slc7a5, Hmgxb3, Gys1, Yars2, Elf3, Usp32, Birc5, Pcnp, Akr1b1, Cyb561d2, Grhl2, Nat10, Rida, Chsy3, Prmt3, C20ORF194, Dach2, Thtpa, Rnf168, Usp47, Gimap4, Aaas, Mrps6, Fam53c,
Chac1, Nkg7, Gc, Ccdc83, Ceacam19, Snapc1, Bpi, Ttk, Odf2l, Ncoa7, Corin, Got1l1, Gatad1, Mospd3, Ubl5, Cdkn1a, Camsap3, Bank1, Hexim2, TAS2R16, ERVFRD-1, Ppih, Psmf1, Mtor, Tmem185a,
Tyw2, Aldh16a1, Acp6, Zfand2a, Cdk15, Ndufb4, Ttc9c, Sp8, Edem1, ZNF395, Eny2, Mlf1, Pptc7, C20ORF96, Adora3, Lin28b, Cul4b, Zfp661, Utrn, Atg7, Mospd1, Srgap3, Pak1ip1, Ctdp1, Fpgs

Set: Medial geniculate complex
